Organism: Bos taurus
Source: Gene Ontology annotations
Aspect: biological process
Evidence codes: IBA biological aspect of ancestor; IEA electronic annotation; ISS sequence or structural similarity

Genes annotated directly (3):
- NTRK1 (neurotrophic receptor tyrosine kinase 1): involved in, IEA
- RAP1A (RAP1A, member of RAS oncogene family): involved in, ISS
- RAPGEF2 (Rap guanine nucleotide exchange factor 2): involved in, ISS

Genes annotated directly: involved in, IBA (5):
BDNF, NGF, NTF3, NTF4, SHOC2

GO term: nerve growth factor signaling pathway
The series of molecular signals initiated by nerve growth factor (NGF) binding to its receptor on the surface of a target cell, and ending with the regulation of a downstream cellular process, e.g. transcription.
Identifier: GO:0038180
Synonyms: nerve growth factor signalling pathway; NGF signaling pathway
Parent terms: is a neurotrophin signaling pathway; part of cellular response to nerve growth factor stimulus
